Organism: Mus musculus
Source: DoRothEA, low-confidence levels D and E
Confidence scale: A (highest, curated) to E (lowest, predicted from motifs or co-expression)

Confidence E, positive mode of regulation (904):
4930590J08Rik 4933427D14Rik 9130008F23Rik A2m Aasdh Aatf Abca1 Abcb1a Abcb1b Abcd4 Abcg1 Abi3bp Ablim1 Abracl Acaca Acacb Ace2 Acer2 Acin1 Ackr2 Acp3 Acsl5 Adad2 Adam18 Adamts14
Adamts3 Adamts7 Adcy4 Adgb Adgrf3 Adgrf5 Adgrg1 Adgrl2 Adgrl4 Adh1 Adsl Afdn Afg1l Agpat5 Agtpbp1 Ahnak2 Akap1 Alas2 Alpk1 Angpt2 Ankef1 Ankhd1 Ankrd28 Ankrd55 Anks6
Ano2 Aoah Ap1g2 Ap1m1 Apoh Apol10a Apol10b Apol11a Apol11b Apol9a Apol9b Apold1 Aqp1 Arb2a Arfgef1 Arfgef3 Arhgap17 Arhgap18 Arhgap23 Arhgef10l Arhgef15 Arhgef28 Arhgef33 Arhgef7 Arl14
Arl15 Arl5a Arl6ip1 Armc8 Arsg Asb14 Asb5 Asb9 Ascl3 Asic2 Asrgl1 Astn2 Atp11b Atp1a1 Atp6v1e1 Atp6v1g2 Atp8b1 Atxn2 AW554918 B3gnt2 B3gnt5 Baalc Baiap2l1 BC035947 BC055324
Bcar3 Bcas3 Bcat1 Bcl10 Bcl2l1 Bcl2l13 Bcl6b Bco2 Bicdl1 Bmp5 Bmx Brd4 Bri3bp Btbd3 Btg3 Bzw2 C2cd2 C3ar1 C7 Ca8 Cab39 Cables1 Cachd1 Cacna1d Cacna2d3
Cadps2 Calcrl Caps2 Casp1 Cav2 Cavin2 Ccdc178 Ccdc22 Ccdc62 Ccdc88c Ccdc91 Ccl19 Ccm2 Ccnjl Ccnl1 Ccrl2 Cd274 Cd2ap Cd46 Cd86 Cd8a Cd93 Cda Cdc27 Cdc42bpa
Cdc42ep3 Cdc50b Cdca2 Cdh26 Cdh5 Cdhr3 Cdk1 Cdk13 Cdkl4 Cdyl2 Ceacam20 Celf2 Cemip2 Cenpf Cenpw Cep290 Cep68 Cers3 Cfi Cga Chn2 Chrna3 Chrna9 Chst9 Ciao2a
Clasp1 Cldn10 Cldn11 Cldn23 Cldn5 Clec14a Clec1a Clrn1 Clvs2 Cmip Cmklr2 Cmtm8 Cnksr2 Cnot7 Cnrip1 Cntrl Colq Coro2a Cp Cpa2 Cpd Cplx1 Cpne2 Cpne4 Cpne8
Cracdl Crcp Crhr1 Cripto Cs Csl Csmd3 Cspp1 Ctnnal1 Ctnnbl1 Cttnbp2nl Cyp27a1 Cyria Cyyr1 D030056L22Rik Dach1 Dao Dcaf8 Dcbld1 Ddhd1 Ddx28 Defb15 Defb22 Defb34 Dennd3
Depp1 Deup1 Dgkb Dgkh Dhx30 Diaph3 Dipk2b Dlgap1 Dll4 Dnah2 Dnah6 Dnhd1 Dock1 Dock4 Dpp8 Dpy19l1 Drp2 Dsp Dst Dym Dyrk1a Dzip3 Eapp Ecscr Ect2
Edn3 Ednra Efna1 Efnb1 Efnb2 Egln1 Ehd4 Eif2ak2 Eif2s3x Eif2s3y Eif3e Elk3 Emcn Emsy Enox1 Enpp1 Enpp2 Entpd3 Epb41l4a Eps8 Erap1 Erg Ergic1 Erlin1 Ermp1
Esam Esr1 Etfa Ets1 Exoc7 Exosc7 Ext2 Eya2 F11r F2rl3 Faah Fam124b Fam135b Fam171a1 Fam228a Fat4 Fbxo40 Fbxo48 Fcamr Fetub Fez1 Fgd5 Fgf2 Fgf7 Fgl1
Fh1 Filip1 Fkbp8 Fli1 Flrt1 Flt1 Flt4 Fmod Fn1 Fnbp1l Folh1 Frk Frmd4b Frmpd1 Fryl Fyb1 Fzd6 G3bp2 Gabrg2 Gadd45a Galnt2 Galnt2l Galnt3 Galnt5 Galnt7
Garem1 Gcnt1 Gcnt2 Gcsam Gdf9 Gfi1 Gfod1 Ggct Gimap3 Gimap4 Gimap5 Gimap7 Gipc2 Gja5 Gja6 Gjb1 Glb1l3 Gli3 Gphr Gpr141 Gpr160 Gramd1c Grik5 Gtf2ird2 Hace1
Hdx Hepacam2 Hey1 Hic1 Hid1 Hikeshi Hip1r Hivep1 Hlx Hmgcs2 Hnrnpl Hopx Hoxc12 Hrh2 Hspb3 Htatip2 Htr4 Hydin Ica1 Icam2 Ifih1 Ifnar1 Ifnar2 Ifne Ift88
Igdcc3 Igfbp3 Igsf3 Il11ra1 Il11ra2 Il15ra Il16 Il33 Il36rn Ilrun Inka2 Inpp5d Iqsec3 Irag2 Irak3 Itga1 Itga6 Itgb4 Itgb6 Itih2 Itm2b Itpr3 Itprid2 Ivns1abp Jag1
Jam2 Jcad Josd2 Kalrn Kansl1 Kansl3 Kcne3 Kcng4 Kcnj15 Kcnj2 Kcnmb3 Kcnq3 Kcns3 Kcnt1 Kctd12 Kdm2b Kifap3 Kifc1 Kifc5b Kitl Klf14 Klf3 Klf5 Klhl23 Klhl5
Krtap1-3 Krtap1-4 Krtap10-10 Krtap10-4 Krtap5-2 Krtap9-3 Lama5 Lbr Lcn9 Ldaf1 Ldb2 Lef1 Lgals8 Lgr6 Lhx6 Lima1 Limch1 Lims1 Lmo2 Lmtk2 Lnx1 Lpar6 Lratd1 Lratd2 Lrch1
Lrif1 Lrig2 Lrrc27 Lrrc30 Lrrc32 Lrrc47 Lrrc66 Lrrc8c Lrrtm4 Lsr Ltv1 Ly6k Ly75 Lypd1 Macf1 Mad1l1 Mageb18 Magi1 Mall Mansc1 Maob Map3k19 Map3k4 Mapk15 Mapkap1
Maskbp3 Mcf2l Mcm2 Mctp1 Mcu Med24 Mef2c Met Mfap3 Mgat4a Mgll Mgst2 Mier1 Mier3 Mlh1 Mmrn2 Morc4 Mpzl2 Mpzl3 Mrc2 Mrtfb Ms4a14 Mtch2 Mtmr4 Mtrf1
Mtus1 Mvb12b Myct1 Myh13 Myh9 Mylk3 Myo19 Myo1b Myo1h Myo5c Myo9a Nadk2 Nav1 Naxd Ncapd3 Ncbp3 Ncf2 Ncmap Ncoa7 Ndnf Ndufs3 Nedd4l Nedd9 Neu4 Nfkbil1
Nhsl3 Nin Nipbl Nod1 Nostrin Notch1 Nova2 Npnt Nqo1 Nr5a2 Nrarp Nrg4 Nrl Nrn1 Nrp1 Nsun5 Ntn4 Ntng1 Nucb2 Numb Nup210l Nup43 Nxf2 Nxf3 Nxf7
Nyap1 Oasl1 Ociad2 Odf2l Opalin Oprm1 Or10am5 Or13f5 Or1m1 Or1n2 Or4d2 Or4d2b Or4s2 Or4s2b Or51b4 Or52e4 Or52n2 Or52n2b Or52n2c Or5af1 Or5af2 Or5bw2 Or5l13 Or5l14 Or9e1
Or9q2 Orc3 Osbp2 Osbpl3 P2ry1 Pabpc4l Pag1 Palmd Papss2 Pate4 Pcdh15 Pcdhb18 Pcdhb20 Pcna Pcnx1 Pdcd4 Pde4d Pde8a Pdia5 Pdzrn3 Pecam1 Pex19 Phf19 Phf2 Phip
Phldb3 Phlpp2 Phospho2 Pi4k2b Pik3c2b Pkd2 Pkig Pklr Pkp1 Pkp4 Plbd2 Plcb4 Plcg2 Plcxd3 Plekha7 Plekhg1 Plgrkt Plod2 Plp1 Plscr4 Plvap Podn Podxl Polq Popdc2
Pparg Ppic Ppil1 Ppp1r12b Ppp1r3f Ppp1r8 Ppp1r9a Ppp4r4 Prdm10 Prep Prkab1 Prkch Prr29 Prrx1 Prss16 Prtg Prune2 Psapl1 Ptbp3 Pth2r Ptk2b Ptn Ptpa Ptpmt1 Ptpn2
Ptpn3 Ptpn7 Ptprb Ptprc Ptprk Ptx3 Pxk Rab15 Rab3c Ralb Ralgapa2 Ralgapb Ramp2 Rap2a Rapgef5 Rasal2 Rasef Rasgrf2 Rbms2 Rbp7 Rc3h2 Rfwd3 Rgs5 Rhobtb1 Rhog
Rhoj Rhpn2 Rimklb Rin3 Ripk3 Ripor2 Rmi1 Rmp64 Rnf144b Rnf145 Rnf182 Rnf19a Rnf220 Robo1 Rpap2 Rpia Rpl6 Rpp21 Rsph1 S100a14 S100a16 S1pr1 Samd12 Samhd1 Satb2
Sbno1 Scamp5 Scarb1 Scarf1 Scp2 Scyl3 Sdhaf4 Sec14l1 Sec16b Sel1l3 Selenok Sema3f Sema3g Sema4g Sephs1 Septin11 Serf1 Serinc2 Sesn1 Sh2b3 Sh2d3c Sh3bgrl2 Sh3rf2 Sh3tc1 Sh3yl1
Shank3 She Shroom4 Shtn1 Siae Sidt1 Sipa1l2 Ska1 Slc17a4 Slc17a8 Slc1a1 Slc35f2 Slc35f3 Slc35g2 Slc38a2 Slc39a8 Slc4a7 Slc5a12 Slc68a1 Slc7a10 Slc7a2 Slfn8 Slfn9 Slit2 Smad1
Smagp Smc1b Smco3 Snai2 Snrk Snrpn Snx17 Sox6 Sox9 Sp8 Sparc Spata6l Specc1 Spef2 Spink4 Spred2 Spry1 Sptlc2 Sstr1 St3gal4 St3gal5 St6galnac3 St8sia4 Stard13 Stard6
Steap3 Ston1 Ston2 Stx19 Sulf2 Sun3 Syne1 Sypl2 Taar2 Tacr1 Tafa1 Tas2r103 Tas2r109 Tas2r110 Tas2r113 Tas2r115 Tas2r116 Tas2r117 Tas2r119 Tas2r123 Tas2r125 Tas2r129 Tas2r140 Tasor Tbc1d1
Tbc1d22b Tbc1d30 Tc2n Tcf4 Tcim Tcp11x2 Tctn2 Tdrd1 Tek Tescl Tfec Tfpi Thoc2 Thpo Thsd7a Tie1 Tinag Tinagl1 Tipin Tjp1 Tll1 Tlr4 Tm4sf1 Tmc1 Tmc7
Tmcc3 Tmco5a Tmem132d Tmem14c Tmem164 Tmem243 Tmem255b Tmem273 Tmem44 Tmem54 Tmem87b Tmem98 Tmod3 Tmtc2 Tnfaip3 Tnfrsf11b Tnfrsf17 Tnfrsf1b Tnrc6b Tnrc6c Tns1 Top3b Tpd52l1 Trappc2l Trappc3l
Trappc6b Trim33 Trim55 Trnau1ap Trpm4 Trpm6 Trpm7 Trrap Tspan12 Tspan13 Tspan6 Tspan7 Tssk2 Ttll7 Ttyh1 Txk Uba1 Uba5 Ubap1 Ubr1 Ugt8a Usp35 Usp47 Utp25 Vdac1
Vegfc Vgll4 Vhl Vma22 Vps26b Vps29 Vps35 Vps8 Vsig2 Vta1 Vwa2 Vwf Wasf3 Wipi1 Wiz Wnt16 Wnt2b Wtap Wwp1 Wwtr1 Xpnpep1 Zcchc4 Zdhhc13 Zdhhc18 Zeb1
Zfp366 Zfp36l1 Zfp558 Zzef1

Transcription factor: Mecom (MDS1 and EVI1 complex locus)
